GO term: negative regulation of SCF-dependent proteasomal ubiquitin-dependent catabolic process
Species: Rattus norvegicus
Database: Gene Ontology annotations
Description: Any process that stops or decreases the rate, frequency or extent of SCF-dependent proteasomal ubiquitin-dependent protein catabolic process, the chemical reactions and pathways resulting in the breakdown of a protein or peptide by hydrolysis of its peptide bonds, initiated by the covalent attachment of ubiquitin, with ubiquitin-protein ligation catalyzed by an SCF (Skp1/Cul1/F-box protein) complex, and mediated by the proteasome.
Identifier: GO:0062026
Parent terms: is a negative regulation of proteasomal ubiquitin-dependent protein catabolic process; is a regulation of SCF-dependent proteasomal ubiquitin-dependent protein catabolic process
Regulates: negatively regulates SCF-dependent proteasomal ubiquitin-dependent protein catabolic process
Aspect: biological process
Evidence codes: IBA biological aspect of ancestor; IEA electronic annotation; ISO sequence orthology

Genes annotated directly (6):
- Fbxo32 (F-box protein 32): involved in, ISO
- Kat2a (lysine acetyltransferase 2A): involved in, IEA; ISO
- Pabpn1l (PABPN1 like): acts upstream of or within, ISO
- Styx (serine/threonine/tyrosine interacting protein): involved in, IBA; ISO
- Tmem25 (transmembrane protein 25): involved in, IEA
- Ttc36 (tetratricopeptide repeat domain 36): involved in, IEA; ISO
